Organism: Homo sapiens
Source: UniBind robust binding sites (part 5 of 6)
Method: ChIP-seq peaks with a well-placed motif match, within 1000 bases of a transcription start site; from most of the collection's experiments

Genes with a site, most supported first, continued:
RN7SL735P, RNA5SP445, RNU6-928P, HELZ, ENSG00000266473, PITPNC1, KPNA2, ENSG00000266117, ENSG00000237854, LOC124904048, ENSG00000291214, AC005332.4, ENSG00000290793, PRKAR1A, KCNJ2, KCNJ2-AS1, SLC39A11, ENSG00000265469, COG1, CDC42EP4, LINC02074, RPL38, TTYH2, KIF19, GPR142,
CD300A, CD300E, GRIN2C, CDR2L, JPT1, NUP85, MIR3678, MIR6785, SMIM5, SAP30BP-AS1, UNC13D, TRIM47, MRPL38, FBF1, SRP68, RNF157, PRPSAP1, SPHK1, SNHG16, AC015802.4, MIR636, MGAT5B, SEPTIN9-DT, LOC112268198, TNRC6C,
RNU6-625P, TMC6, ENSG00000279886, ENSG00000267737, LOC124900399, ENSG00000267432, USP36, AC022966.2, C1QTNF1-AS1, AC100791.2, CCDC40, GAA, ENDOV, RNF213-AS1, RPTOR, ENSG00000289764, LOC101928855, LOC124904076, AC127496.6, BAIAP2, BAIAP2-DT, ENSG00000260005, TEPSIN, TMEM105, ENSG00000263154,
AC110285.5, ACTG1, ENSG00000289182, FAAP100, CCDC137, OXLD1, SLC25A10, MCRIP1, AC145207.2, ARHGDIA, MILIP, ENSG00000263585, MYADML2, RAC3, DCXR, DCXR-DT, AC129510.1, SLC16A3, MIR6787, CSNK1D, AC132872.1, LINC01970, FOXK2, RAB40B, FN3KRP,
ENSG00000288807, USP14, ENSG00000266397, GAPLINC, ENSG00000262001, AP002478.2, DLGAP1, L3MBTL4-AS1, ENSG00000266441, PTPRM, RAB12, AP000864.1, ANKRD12, NDUFV2-AS1, TWSG1, TWSG1-DT, AP001033.3, RALBP1, PPP4R1, VAPA, AC006238.1, NAPG, ENSG00000264503, AP001120.1, AP005137.2,
MPPE1, AP001269.4, AP005264.1, CEP76, ENSG00000267570, SEH1L, CEP192, ENSG00000266969, ENSG00000279275, AP005131.2, ANKRD20A5P, CYP4F35P, RNU6-1210P, AP005121.2, ROCK1, MIR133A1, RBBP8, AC090912.1, MIR4741, CABLES1, SLC35D4, RMC1, NPC1, RPL23AP77, OSBPL1A,
IMPACT, AQP4-AS1, PCAT18, ENSG00000271238, DSG2, B4GALT6, AC017100.1, RNF138, GAREM1, LOC112268208, KLHL14, ASXL3, ENSG00000267642, DTNA, ZSCAN30, ZNF271P, AC011815.1, ZNF396, FHOD3, CELF4, LOC124904288, SETBP1, ENSG00000280365, ENSG00000267101, EPG5,
PSTPIP2, ATP5F1A, ARK2C, LOXHD1, PIAS2, KATNAL2, IER3IP1, ENSG00000267228, ENSG00000279707, ZBTB7C, RNU6-708P, ENSG00000278983, SMAD7, DYM, LIPG, ENSG00000267322, ME2, ELAC1, ENSG00000267699, SMAD4, ENSG00000289868, MEX3C, MBD2, C18orf54, STARD6,
TCF4-AS1, ENSG00000267325, LINC01416, ONECUT2, FECH, AC027097.2, ENSG00000267396, ALPK2, RPLP0P12, AC090409.1, RELCH, PIGN, TNFRSF11A, ENSG00000267487, ZCCHC2, VPS4B, SERPINB5, LINC00305, AC005909.2, TMX3, RTTN, LOC105372180, LINC01910, CBLN2, AC090398.2,
C18orf63, ZNF407, ZNF407-AS1, TSHZ1, ENSG00000275827, LINC01893, ZNF516, ZNF236, ZNF236-DT, AC123786.1, NFATC1, CTDP1, CTDP1-DT, AC068473.5, AC021594.1, SLC66A2, TXNL4A, RBFA, AC090360.1, PLPP2, AC010641.2, FGF22, FSTL3, R3HDM4, WDR18,
GRIN3B, TMEM259, RNU6-2, ABCA7, ARHGAP45, ATP5F1D, FAM174C, PWWP3A, APC2, C19orf25, REEP6, PCSK4, MEX3D, UQCR11, ENSG00000267059, ATP8B3, KLF16, ABHD17A, AC005306.1, BTBD2, ENSG00000275468, DOT1L, MIR6789, AC005258.2, RNU6-993P,
RN7SL121P, AC092068.2, THOP1, ZNF554, ZNF57, TLE2, NFIC, ENSG00000279599, FZR1, MFSD12, AC005786.2, CACTIN, ZFR2, RN7SL202P, PIAS4, AC016586.1, MAP2K2, ENSG00000267980, ENSG00000280239, HDGFL2, PLIN3, KDM4B, LOC105372253, PTPRS, SAFB2,
DUS3L, ENSG00000289543, VMAC, ENSG00000267314, RFX2-AS1, ENSG00000267299, ENSG00000284490, AC011491.2, TNFSF9, RPL7P50, MIR6791, ENSG00000283679, INSR, ARHGEF18, ENSG00000267852, PEX11G, ENSG00000267952, CAMSAP3, TRAPPC5, FCER2, AC010336.3, SNAPC2, ENSG00000289255, CD320, MIR4999,
ENSG00000267986, MUC16, ZNF317, ZNF561, ZNF561-AS1, ZNF562, C3P1, MIR5589, SHFL, EIF3G, ICAM5, RAVER1, AC114271.1, ICAM3, KEAP1, ATG4D, RNU7-140P, QTRT1, DNM2, MIR638, CARM1, YIPF2, TIMM29, SMARCA4, SPC24,
KANK2, ENSG00000267082, DOCK6, TSPAN16, ENSG00000267174, SWSAP1, AC024575.1, MIR7974, ELOF1, ENSG00000289985, ZNF441, ZNF440, ZNF700, ENSG00000267179, ZNF763, ZNF44, ZNF799, ENSG00000268744, ENSG00000196826, ZNF564, AC018761.3, MIR5684, JUNB, RNASEH2A, MAST1,
RTBDN, SYCE2, CALR, GADD45GIP1, NFIX, AC007787.1, ENSG00000279044, NACC1, YJU2B, MIR27A, MIR23A, MIR24-2, PODNL1, DCAF15, MISP3, MIR1199, ENSG00000141858, PRKACA, LOC124904642, ENSG00000266913, AC008569.1, DDX39A, PKN1, GIPC1, MIR639,
OR7A17, ENSG00000269678, SYDE1, CYP4F22, KLF2, C19orf44, CALR3, CHERP, AC008764.6, AC008764.7, MED26, ENSG00000141979, SIN3B, OCEL1, ANKLE1, ANO8, GTPBP3, MVB12A, AC010319.3, MAP1S, RPL18A, KCNN1, MAST3, IFI30, LSM4,
GDF15, FKBP8, REX1BD, KLHL26, SUGP2, ARMC6, SLC25A42, NR2C2AP, AC092067.1, TSSK6, NDUFA13, ENSG00000258674, ENSG00000259242, PBX4, LPAR2, ZNF101, ZNF14, ZNF253, ZNF66, ZNF85, ZNF100, ZNF43, AC092329.4, ZNF91, RPSA2,
ZNF276-AS1, ZNF254, AC092279.1, BNIP3P40, AC005580.1, AC007795.1, C19orf12, ENSG00000289030, URI1, ZNF536, AC005597.1, DPY19L3, DPY19L3-DT, ANKRD27, AC008736.2, CEP89, FAAP24, RHPN2, ENSG00000267714, LSM14A, GARRE1, AC010504.1, ZNF599, SCN1B, FAM187B2P,
LSR, ENSG00000288942, USF2, FFAR1, LINC01531, SBSN, PMIS2, ZBTB32, KMT2B, NPHS1, KIRREL2, APLP1, THAP8, ZFP14, ZNF566, ZNF566-AS1, ZNF382, ZNF567, ENSG00000225975, ZNF420, AC010632.1, ZNF527, SIPA1L3, WDR87, DPF1,
CATSPERG, GGN, SPRED3, RASGRP4, MAP4K1, EIF3K, ACTN4, CAPN12, ENSG00000268083, SARS2, MRPS12, GMFG, SAMD4B, AC011445.2, ZFP36, MIR4530, RPS16, SELENOV, EID2, LGALS17A, ENSG00000226025, FBL, ZNF780B, AC118344.1, PLD3,
BLVRB, LTBP4, NUMBL, SNRPA, RAB4B, ENSG00000171570, AC008537.4, CCDC97, LOC105372401, B9D2, DMAC2, CD79A, ATP1A3, ENSG00000285505, GSK3A, ENSG00000279539, ERF, ENSG00000268643, CXCL17, PHLDB3, IRGQ, ZNF428, ZNF283, ZNF45, ZNF155,
ZNF224, ZNF225-AS1, ZNF225, ZNF226, AC138470.2, ZNF227, ZNF235, ZNF112, ZNF180, CEACAM19, ENSG00000288773, ENSG00000236807, LOC124900431, APOE, APOC2, ZNF296, MARK4, RTN2, PPM1N, EML2, MIR330, GIPR, SIX5, ENSG00000267395, RSPH6A,
SYMPK, ENSG00000279161, PRKD2, STRN4, FKRP, AC008622.2, AP2S1, ARHGAP35, ZC3H4, INAFM1, C5AR2, DHX34, ENSG00000288827, ENSG00000278999, NOP53-AS1, SELENOW, LIG1, ZSWIM9, KDELR1, GRIN2D, GRWD1, LMTK3, SACK1E, IZUMO1, FUT1,
AC026803.1, DHDH, FTL, GYS1, RUVBL2, LHB, CGB2, NTF4, SNRNP70, PPFIA3, C19orf73, SLC17A7, PIH1D1, ALDH16A1, RPS11, MIR150, PRRG2, NOSIP, RPS9P4, FUZ, PTOV1, PTOV1-AS1, PNKP, ATF5, NUP62,
MIR4751, POLD1, JOSD2, C19orf48P, ENSG00000279676, KLK11, CTU1, ENSG00000267905, SIGLEC10, ZNF175, ENSG00000289967, SPACA6, FPR1, ZNF350, ZNF615, ZNF614, ZNF841, AC010328.1, ZNF525, ENSG00000241069, ZNF331, ENSG00000269842, ENSG00000228323, PRKCG, PRPF31,
TFPT, CNOT3, LENG1, LILRB2, MIR4752, ENSG00000238094, LILRB1, KIR3DP1, AC010327.8, TNNT1, ENSG00000267110, DNAAF3, LOC124904795, PTPRH, AC010327.5, AC010327.7, BRSK1, ENSG00000267706, TMEM238, ISOC2, ENSG00000279063, SSC5D, SBK2, ZNF579, ZNF784,
CCDC106, AC008735.1, EPN1, AC008735.2, ZSCAN5A, ZSCAN5A-AS1, SMIM17, ZNF543, ZNF547, TRAPPC2B, ENSG00000268133, ZNF17, ZNF419, ENSG00000268107, ZNF773, ZNF416, ZNF551, ENSG00000269026, ZNF776, ZNF552, ZNF274, ZNF544, ENSG00000283515, ERVK3-1, ZNF497,
ENSG00000252211, ENSG00000268230, ENSG00000269054, RNF225, ZNF132, ENSG00000269473, TRIM28, RN7SL525P, MZF1, ENSG00000286104, ALKAL2, ENSG00000228643, AC092159.3, AC144450.1, LOC105373390, TRAPPC12, RNASEH1, RNASEH1-DT, ENSG00000286905, RPS7, LOC124907726, ENSG00000289136, ENSG00000289300, AC017053.1, U91324.1,
ENSG00000236008, ID2-AS1, KIDINS220, MBOAT2, AC093904.1, ASAP2, ITGB1BP1, CPSF3, IAH1, YWHAQ, ENSG00000240960, GRHL1, CYS1, SNORA80B, ODC1, ENSG00000257135, AC092687.2, ATP6V1C2, PDIA6, LINC01954, ENSG00000270488, RPL6P4, AC099344.2, ENSG00000239899, AC106875.2,
LOC100506405, AC012456.2, TRIB2, AC009486.2, MYCN, MYCNOS, ENSG00000226041, ENSG00000289364, RAD51AP2, VSNL1, KCNS3, RDH14, SDC1, PUM2, RNA5SP86, RHOB, ENSG00000290108, GDF7, ENSG00000235497, WDCP, FKBP1B, SF3B6, TP53I3, PFN4, ENSG00000232963,
NCOA1, ADCY3, SNORD14, ENSG00000237953, DNAJC27, DNAJC27-AS1, DTNB, ASXL2, RAB10, SELENOI, ADGRF3, SLC35F6, CENPA, MAPRE3, TMEM214, ENSG00000236099, SLC30A3, GTF3C2, GTF3C2-AS2, ZNF513, FNDC4, CCDC121, GPN1, SUPT7L, SLC4A1AP,
BABAM2, RBKS, FOSL2, ENSG00000227938, WDR43, AC016907.2, LBH, LCLAT1, GALNT14, EHD3, XDH, SPAST, ENSG00000119812, EIF2AK2, PIRAT1, CYP1B1-AS1, RNU6-951P, LINC02613, HNRNPLL, DHX57, MORN2, ARHGEF33, LOC375196, SOS1, SLC8A1,
ENSG00000288992, LINC01914, KCNG3, LINC01126, DYNC2LI1, PREPL, CAMKMT, ENSG00000225156, AC009236.1, PRKCE, RHOQ, ATP6V1E2, CRIPT, PIGF, ENSG00000239332, TTC7A, AC073283.1, MSH2, KCNK12, FOXN2, LOC105374593, ERLEC1, ENSG00000115239, PSME4, AC008280.3,
CIMIP6, ENSG00000289606, PRORSD1P, CFAP36, VRK2, AC068193.1, FANCL, AC007250.1, ENSG00000228590, PUS10, PEX13, SANBR, ENSG00000212978, DEMA1, USP34, CCT4, COMMD1, LOC124906013, B3GNT2, OTX1, UGP2, ENSG00000289943, VPS54, PELI1, AC012368.1,
ENSG00000288932, LINC01805, MIR4434, LINC01800, CEP68, RAB1A, ACTR2, ENSG00000273763, RN7SL635P, ENSG00000226819, ENSG00000232046, LOC101927661, GFPT1, AAK1, SMANTIS, SNRNP27, MXD1, LINC01816, TIMCC, AC022201.2, RN7SL160P, PAIP2B, ZNF638, RNU6-105P, SPR,
EMX1, SFXN5, ALMS1P1, ENSG00000280037, LOC112268419, ENSG00000279181, ENSG00000257800, BOLA3, BOLA3-DT, ENSG00000264324, LBX2, LBX2-AS1, LOXL3, DOK1, POLE4, TACR1, AC106874.1, DUXAP1, ENSG00000186854, TMSB10, AC022210.2, RETSAT, ELMOD3, SH2D6, AC062037.3,
PARTICL, MAT2A, TMEM150A, USP39, C2orf68, RNU1-38P, ENSG00000266931, ANAPC1P2, AC092651.3, CYTOR, MIR4435-1, RNU2-63P, LOC105374852, KRCC1, FOXI3, RPIA, IGKC, IGKV1-5, SOWAHCP5, ENSG00000232594, MAL, ENSG00000233850, ENSG00000288960, ZNF892, ENSG00000289370,
LINC03052, ENSG00000291126, ENSG00000236431, CIAO1, SNRNP200, LOC105373496, KANSL3, LMAN2L, CNNM3, ENSG00000289135, SEMA4C, COX5B, ACTR1B, LOC124900516, ENSG00000235734, TMEM131, AC092675.1, UNC50, COA5, REV1, LINC01849, ENSG00000230140, RPL31, AC016738.1, CNOT11,
IL1R2, SLC9A4, SLC9A2, SLC67A2, TMEM182, LOC124900520, POU3F3, AC018730.1, LINC01159, ROSSALIND, AC012360.2, ENSG00000235319, FHL2, NCK2, UXS1, SLC5A7, SULT1C4, GCC2-AS1, NPHP1, AC017002.6, ANAPC1, MERTK, ZC3H8, TTL, POLR1B,
ENSG00000231747, CKAP2L, IL1A, IL1B, AMANZI, PAX8-AS1, ACTR3-AS1, LINC01191, AC110769.1, LOC124906194, DDX18, ENSG00000236255, INSIG2, ENSG00000226856, TMEM37, EPB41L5, RNU4ATAC, ENSG00000265451, NIFK, ENSG00000270815, CYP27C1, IWS1, SFT2D3, WDR33, POLR2D,
SAP130, UGGT1, ENSG00000289982, SMPD4, MZT2B, PLEKHB2, SMPD4BP, MZT2A, AC093787.2, LYPD1, NCKAP5-AS2, CCNT2, ENSG00000224043, RAB3GAP1, MCM6, ENSG00000289974, THSD7B, HNMT, SPOPL, ENSG00000228043, QTMAN, ZEB2-AS1, ENSG00000275372, RPL6P5, ORC4,
MBD5, EPC2, LYPD6B, LOC105373682, RBM43, RIF1, ARL5A, STAM2, AC079790.2, ARL6IP6, PRPF40A, ACVR1C, AC064843.1, WDSUB1, MIR4785, ENSG00000224467, ENSG00000230918, FAP, ENSG00000254552, B3GALT1, AC073050.1, SPC25, DHRS9, ENSG00000226072, LOC124900531,
ENSG00000214369, GAD1, AC007405.2, DYNC1I2, METAP1D, DLX1, AC078883.2, MAP3K20, CDCA7, SP9, CIRSR, SCRN3, GPR155, ENSG00000226853, WIPF1, AC010894.3, ATF2, MIR933, AC096649.1, HOXD11, HOXD9, HOXD4, MTX2, HNRNPA3, AC079305.3,
MIR4444-1, CHROMR, FKBP7, ENSG00000237298, AC010680.2, AC093911.1, CWC22, ENSG00000234663, MIR4437, ENSG00000289389, ITGA4, ITPRID2, ENSG00000260742, ZC3H15, ITGAV, ENSG00000227227, ANKAR, OSGEPL1, OSGEPL1-AS1, HIBCH, RN7SKP179, AC006460.1, GLS, AC005540.1, STAT4-AS1,
NABP1, ENSG00000288900, CAVIN2, ENSG00000233766, CCDC150, ENSG00000282836, ENSG00000225979, MOB4, HSPD1, PLCL1, SATB2, SATB2-AS1, TYW5, MAIP1, ENSG00000290905, BZW1, BZW1-AS1, ORC2, ENSG00000183308, TMEM237, AC007279.2, ALS2, NOP58, BMPR2, AC064836.3,
ENSG00000289490, CARF, WDR12, CD28, NRP2, NDUFS1, EEF1B2, ENSG00000277502, ZDBF2, ADAM23, ENSG00000237892, KLF7, MIR7845, SAILR, FZD5, AC083900.1, RPE, AC108066.1, AC108066.2, AC072062.1, ABCA12, FN1, ENSG00000230695, XRCC5, RPL37A,
RPL37A-DT, IGFBP5, TNS1, CXCR1, CATIP, CATIP-AS2, CATIP-AS1, ENSG00000288819, TTLL4, MIR9500, NHEJ1, STK16, GLB1L, TUBA4A, TUBA4B, MIR153-1, DNPEP, DNPEP-AS1, SPEG, SPEGNB, GMPPA, AC053503.5, EPHA4, AC079834.2, ENSG00000228670,
FARSB, ACSL3, SERPINE2, CUL3, RHBDD1, ENSG00000290086, SCYGR1, AGFG1, MIR5703, DAW1, ENSG00000183514, LINC01807, TRIP12, FBXO36, SP110, ENSG00000289157, LINC01907, CAB39, RNU6-268P, AC012507.3, PSMD1, ARMC9, ENSG00000277986, MIR1244-1, NPPC,
INPP5D, ATG16L1, DGKD, USP40, ENSG00000242366, UGT1A6, HJURP, TRPM8, ARL4C, AC104667.1, LOC124900521, UBE2F, UBE2F-SCLY, SCLY, ERFE, IFT54, GPC1, RNPEPL1, FARP2, ATG4B, THAP4, D2HGDH, AC114730.1, NRSN2-AS1, TRIB3,
RBCK1, SLC52A3, SDCBP2, SDCBP2-AS1, AL359916.1, ZNF343, NOP56, MIR1292, IDH3B, ENSG00000228293, EBF4, PTPRA, GNRH2, MRPS26, DDRGK1, ITPA, ENSG00000289494, DNAAF9, ADISSP, SPEF1, CDC25B, CENPB, LINC01730, ENSG00000274949, MAVS,
PANK2, ENSG00000229539, AL031670.1, LINC01433, RPS4XP2, SLC23A2, AL121890.5, LOC124900464, TRMT6, MCM8, ENSG00000286235, CRLS1, MCM8-AS1, BMP2, ENSG00000224711, SLX4IP, MIR6870, AL050403.2, AL158042.1, BTBD3, AL050320.1, TASP1, ENSG00000273998, AL049794.2, SNRPB2,
AL034428.1, RRBP1, DZANK1, POLR3F, DTD1, LINC00652, LCDR, AL136090.1, INSM1, XRN2, AL117332.1, ENSG00000233492, LOC284788, LINC00656, ENSG00000279164, CST9LP2, ENTPD6, PYGB, RN7SL594P, ENSG00000236542, FAM182A, DUX4L37, HM13, ABALON, RNA5SP481,
HCK, KIF3B, ENSG00000287850, AL121583.1, AL133343.1, MAPRE1, CDK5RAP1, ENSG00000288878, CBFA2T2, ACTL10, ZNF341, LOC124904890, ZNF341-AS1, RALY, RALY-AS1, ITCH, ENSG00000289720, DYNLRB1, TP53INP2, NCOA6, GGT7, TRPC4AP, MMP24OS, ENSG00000235214, EIF6,
UQCC1, GDF5, CEP250, MIR1289-1, SPAG4, CPNE1, RBM12, RBM39, ENSG00000289872, PHF20, SCAND1, AL035420.1, NORAD, AL035420.3, EPB41L1, NDRG3, DSN1, MROH8, RPN2, BLCAP, AL109614.1, CTNNBL1, VSTM2L, ENSG00000235408, SNHG17,
SNORA71D, SNHG11, ARHGAP40, PPP1R16B, SACK1D, DHX35, ENSG00000261431, AL023803.3, MAFB, AL035665.2, PLCG1, PLCG1-AS1, ZHX3, PTPRT, MYBL2, JPH2, PKIG, PABPC1L, TOMM34, STK4-DT, WFDC5, WFDC12, SYS1, SYS1-DBNDD2, WFDC2,
WFDC6, ENSG00000291238, RNU6ATAC38P, UBE2C, ACOT8, ZSWIM3, CTSA, NEURL2, ZNF335, SLC12A5, SLC12A5-AS1, ZNF334, TP53RK, ENSG00000271784, EYA2-AS1, LOC100131496, NCOA3, ENSG00000287335, ARFGEF2, CSE1L, CSE1L-DT, STAU1, DDX27, ZNFX1, ZFAS1,
RNF114, SNAI1, UBE2V1, CEBPB, CEBPB-AS1, PTPN1, RIPOR3, ENSG00000228663, ZFP64, ENSG00000231703, ENSG00000287886, AC006076.1, ENSG00000236352, BCAS1, RTF2, ENSG00000235032, RBM38, ENSG00000218018, ZBP1, RAB22A, ENSG00000291067, APCDD1L, APCDD1L-DT, STX16, STX16-NPEPL1,
GNAS, NELFCD, ENSG00000285091, CTSZ, ATP5F1E, ENSG00000289837, SYCP2, LSM14B, ENSG00000289236, SS18L1, ENSG00000130703, LAMA5-AS1, RPS21, RPS21-DT, SLCO4A1, AL357033.1, AL357033.3, MRGBP, OGFR, TCFL5, GID8, SLC17A9, ENSG00000272259, ENSG00000225978, HAR1B,
ENSG00000274915, BIRC7, MIR3196, NKAIN4, ARFGAP1, COL20A1, KCNQ2, PPDPF, HELZ2, STMN3, ARFRP1, ZGPAT, ENSG00000273154, LIME1, SLC2A4RG, ZBTB46, TPD52L2, ENSG00000268858, ENSG00000290226, DNAJC5, RNU1-134P, UCKL1, ZNF512B, PRPF6, TCEA2,
OPRL1, RGS19, HSPA13, ASMER1, LOC105369292, RNU6-426P, MIR99AHG, CXADR, AP000432.1, C21orf91, AP000477.2, MIR155HG, ATP5PF, GABPA, APP, APP-DT, ADAMTS1, HEMK2, LTN1, MAP3K7CL, ENSG00000232687, AF124730.1, ENSG00000156273, GRIK1-AS3, AP000248.1,
SOD1, ENSG00000234509, MIS18A, ENSG00000223799, IL10RB, GART, SON, DONSON, CRYZL1, SLC5A3, MRPS6, ENSG00000272657, SETD4, ENSG00000236677, RNU6-992P, ENSG00000230212, MORC3, AP000692.2, ATP5MFP1, ENSG00000223741, TTC3, PIGP, VPS26C, AP001412.1, ENSG00000231231,
ENSG00000289445, ENSG00000238141, LCA5L, SH3BGR, B3GALT5, LOC124900473, MX1, ENSG00000227702, ENSG00000289322, ABCG1, PKNOX1, ENSG00000281420, AATBC, ENSG00000226543, AGPAT3, ENSG00000289546, TRAPPC10, PFKL, TRPM2, LRRC3, LRRC3-DT, SUMO3, PTTG1IP, ENSG00000289009, ITGB2,
AL133493.2, AP001476.2, LSS, MCM3AP-AS1, C21orf58, PCNT, IL17RA, AC007666.2, BCL2L13, ATP6V1E1, BID, AC016026.2, MICAL3, ARL2BPP10, ENSG00000260924, ENSG00000289481, SLC25A1, HIRA, MRPL40, UFD1-AS1, C22orf39, CLDN5, SEPTIN5, GNB1L, ENSG00000289960,
ARVCF, TANGO2, TRMT2A, RANBP1, ZDHHC8, MED15, AC007731.3, BCRP2, UBE2L3, YDJC, SDF2L1, ENSG00000284630, PPIL2, ENSG00000289564, ENSG00000228161, ENSG00000253874, ENSG00000253126, IGLVIV-53, IGLV3-22, ENSG00000253234, MIR5571, GNAZ, RGL4, ZNF70, C22orf15,
CHCHD10, SMARCB1, MIF, CABIN1, SUSD2, ENSG00000215464, GUCD1, SNRPD3, GGT1, SGSM1, HPS4, SRRD, ENSG00000226912, MIAT, ENSG00000278404, Z93930.2, KREMEN1, RHBDD3, EWSR1, GAS2L1, THOC5, NIPSNAP1, NF2, ZMAT5, UQCR10,
MTMR3, AC003681.1, LIF, LIF-AS2, OSM, CASTOR1, TBC1D10A, MTFP1, DUSP18, OSBP2, MORC2-AS1, SELENOM, DRG1, EIF4ENIF1, SFI1, ENSG00000227813, ENSG00000230866, RFPL2, SLC5A4-AS1, RTCB, BPIFC, LINC01640, Z82198.1, Z82173.1, LARGE1,
LARGE1-AS1, Z82244.1, MCM5, AL049747.1, APOL6, RBFOX2, APOL2, APOL1, Z82215.1, TXN2, NCF4, KCTD17, IL2RB, C1QTNF6, SH3BP1, ENSG00000285304, PDXP-DT, PDXP, TRIOBP, H1-0, MIR658, EIF3L, AL031587.4, TMEM184B, DDX17,
JOSD1, AL021707.3, AL021707.5, AL021707.8, DNAL4, CBX6, LOC107985563, CBX7, RPL3, SNORD43, MIEF1, SACK1F, TNRC6B, ADSL, ENSG00000284431, SGSM3, MRTFA, ST13, XPNPEP3, EP300-AS1, L3MBTL2, RANGAP1, PMM1, DESI1, XRCC6,
SNU13, C22orf46P, ENSG00000184068, CENPM, NAGA, Z99716.2, TCF20, ENSG00000182057, SERHL, ARFGAP3, SCUBE1-AS1, PNPLA3, SAMM50, PRR5, NUP50, NUP50-DT, KIAA0930, UPK3A, SMC1B, RIBC2, LINC01589, ATXN10, WNT7B, ENSG00000182257, ENSG00000241990,
AL121672.3, AL121672.1, ENSG00000235159, ENSG00000289044, ENSG00000197182, GTSE1, GTSE1-DT, TBC1D22A, ENSG00000226954, BRD1, ZBED4, PIM3, MOV10L1, SELENOO, TRABD-AS1, HDAC10, MAPK12, DENND6B, ADM2, NCAPH2, LMF2, TYMP, CIMAP1B, KLHDC7B, SYCE3,
CHKB, CHKB-DT, MAPK8IP2, TRNT1, ARL8B, SRGAP3, SRGAP3-AS4, THUMPD3, AC026191.1, BRPF1, TADA3, ARPC4, ARPC4-TTLL3, TTLL3, CIDEC, CRELD1, PRRT3-AS1, AC022007.1, CIDECP1, FANCD2, ENSG00000291078, GHRL, SEC13, MIR378B, ATP2B2-IT1,
LOC102723663, ATG7, RPL32, IQSEC1, ENSG00000223398, LINC00620, CCDC174, MRPS25, RBSN, ENSG00000289750, COL6A4P1, EAF1, METTL6, AC090945.1, AC090948.2, RFTN1, PLCL2, SATB1, ENSG00000228956, RNU6-922P, RPL15, ENSG00000265028, NEK10, AC099535.2, SLC4A7,
ENSG00000232167, ENSG00000283563, RPS12P5, ENSG00000287774, LINC01985, KLHL25P1, STT3B, ENSG00000288926, OSBPL10, ZNF860, DYNC1LI1, CCR4, ENSG00000223899, CRTAP, CLASP2, PDCD6IP, PDCD6IP-DT, ARPP21-AS1, ENSG00000290046, GOLGA4, GOLGA4-AS1, MYD88, OXSR1, XYLB, ACVR2B-AS1,
WDR48, SCN11A, ENSG00000284669, SLC25A38, AC104850.2, RN7SL411P, ENSG00000223797, LOC105377043, CTNNB1, ENSG00000252409, ULK4, TRAK1, VIPR1, LOC124906232, HIGD1A, ENSG00000280571, ENSG00000232375, TCAIM, AC104187.1, C3orf86P, ZNF445, ZNF852, ENSG00000236869, EXOSC7, ZDHHC3,
TMEM158, LARS2, ENSG00000232455, LZTFL1, CCR9, ENSG00000236930, FYCO1, ENSG00000288717, ENSG00000288724, LINC02009, CCDC12, SETD2, ENSG00000227398, KLHL18, PTPN23, PTPN23-DT, ELP6, MAP4, ENSG00000231884, RNU7-128P, CDC25A, COL7A1, SLC25A20, ARIH2, ARIH2OS,
P4HTM, LOC124909376, QRICH1, ENSG00000290315, QARS1, USP19, LAMB2, RHOA, TCTA, ENSG00000290318, DAG1, BSN, BSN-DT, APEH, CDHR4, AC105935.1, SEMA3F, SEMA3F-AS1, MIR5787, LINC03143, TUSC2, NPRL2, CYB561D2, ENSG00000272104, TMEM115,
RNA5SP131, MANF, ENSG00000288988, AC115284.4, ENSG00000280422, RPL29, DUSP7, POC1A, TLR9, WDR82, PHF7, BAP1, UQCC5, GLT8D1, SPCS1, NEK4, ITIH1, STIMATE, STIMATE-MUSTN1, SFMBT1, ENSG00000280417, RFT1, SELENOK, ENSG00000289063, CABYRP1,
AC121764.1, CCDC66, ARHGEF3, APPL1, HESX1, ENSG00000174840, AC092418.2, DENND6A, DENND6A-DT, SLMAP, FLNB, PXK, FAM3D-AS1, ENSG00000243295, AC138057.1, CEP15, PTPRG-AS1, ATXN7, SCAANT1, LRIG1, KBTBD8, AC020655.1, TMF1, UBA3, ARL6IP5,
RNU6-281P, FOXP1, ENSG00000270562, AC134508.1, ENSG00000163602, MTCO3P47, PPP4R2, LINC03214, CGGBP1, EPHA3, RNU6-488P, ARL6, RIOX2, CLDND1, CLDND1-AS1, ENSG00000250562, ENSG00000285635, CPOX, ENSG00000184220, TBC1D23, AC129803.1, TOMM70, LNP1, ADGRG7, ENSG00000175841,
NXPE3, ENSG00000241754, ENSG00000239455, BBX, CD47, IFT57, HHLA2, RETNLB, NECTIN3, ENSG00000242242, PLCXD2, ENSG00000240766, AC117509.1, ENSG00000283669, SLC35A5, ATG3, CCDC80, ENSG00000242770, CD200R1, LOLI1, SPICE1, ENSG00000285943, SIDT1, GRAMD1C, AC092468.1,
ENSG00000242816, TIMMDC1, ENSG00000272662, CD80, COX17, CFAP91, ENSG00000285585, NDUFB4, STXBP5L, AC072026.2, POLQ, RNU4-62P, RN7SL172P, ILDR1, FAM162A, WDR5B, ENSG00000242531, WDR5B-DT, ENSG00000275348, KPNA1, LOC107984000, PARP9, DTX3L, PDIA5, CCDC14,
ENSG00000244286, ITGB5, SNX4, SLC41A3, SLC41A3-AS1, LOC105374088, CHCHD6, AC112482.2, ENSG00000288769, MIR6825, MCM2, ABTB1, LOC124900558, GP9, AC108673.2, ISY1, ISY1-RAB43, ENSG00000288996, CNBP, LOC105374101, ENSG00000289351, COPG1, ENSG00000206417, ENSG00000270492, MBD4,
IFT122, TMCC1, AC097105.1, NUDT16, NUDT16-DT, CPNE4, ACP3, AMOTL2, EPHB1, PPP2R3A, PCCB, IL20RB, CLDN18, DZIP1L, NME9, COPB2, COPB2-DT, NMNAT3, SLC25A36, ZBTB38, ENSG00000288585, LRRC78P, RNF7, ENSG00000285558, ENSG00000279147,
PLS1, TRPC1, AC072028.1, U2SURP, U2SURP-AS1, AC018450.2, CHST2, PLOD2, ENSG00000279320, PLSCR1, GYG1, RNF13, ENSG00000244541, ENSG00000289086, SERP1, EIF2A, P2RY12, MBNL1, P2RY1, RAP2B, ENSG00000290079, DHX36, AC092994.1, PLCH1, AC104472.1,
LOC105374174, AC104472.5, SSR3, LINC00880, IQCJ-SCHIP1, IFT80, SMC4, ENSG00000260572, NMD3, SPTSSB, TOMM22P6, AC026353.1, GOLIM4, ENSG00000206120, LRRC31, SEC62, FHL1P1, PHC3, PRKCI, SLC7A14-AS1, AC026316.2, EIF5A2, TNIK, ENSG00000279673, NAP1L5P1,
NLGN1, ZMAT3, PIK3CA, PIK3CA-DT, ENSG00000240429, ZNF639, MFN1, ACTL6A, PEX5L, PEX5L-AS2, TTC14, TTC14-DT, SOX2, ENSG00000289435, AC084211.1, MCCC1, MCF2L2, SNHG33, KLHL6-AS1, YEATS2, ABCC5, HTR3E, DVL3, AP2M1, ABCF3,
CAMK2N2, PSMD2, CLCN2, POLR2H, MAGEF1, LOC107986163, MAP3K13, SENP2, LINC02052, DNAJB11, TBCCD1, FETUB, ENSG00000197099, ENSG00000226652, RFC4, MCF2L2P1, ENSG00000289971, ST6GAL1, RTP1, LOC101929106, MASP1, BCL6, BCL6-AS1, MIR28, TPRG1,
ENSG00000234076, P3H2, P3H2-AS1, LOC124906319, LINC02026, LINC02028, AC080129.1, LINC02048, ENSG00000214145, ENSG00000271483, ATP13A3, ENSG00000233058, LSG1, FAM43A, MIR3137, XXYLT1, RNU6ATAC24P, AC069213.1, RPL24P6, SMBD1P, TNK2, ENSG00000224614, ENSG00000289747, TFRC, NAA50P2,
ENSG00000232065, NRROS, ENSG00000288990, RNU6-646P, NCBP2, PIGZ, MELTF, FYTTD1, DRC9, RPL35A, RNU6-821P, ZNF141, ENSG00000251535, AC079140.6, PIGG, ZNF721, IDUA, SPON2, AC147067.1, SLBP, NICOL1, ASPNAT, MXD4, FAM193A, SH3BP2,
ADD1, SLC75A1, HTT, HTT-AS, RGS12, ENSG00000248840, RPL7AP29, FAM86EP, ENSG00000253917, STX18, STX18-AS1, EVC2, JAKMIP1, C4orf50, JAKMIP1-DT, AC113615.1, WFS1, MAN2B2, MRFAP1, ENSG00000284847, MRFAP1L2, LINC02482, ENSG00000287331, TADA2B, SORCS2,
PSAPL1, ABLIM2, ENSG00000290015, ACOX3, TRMT44, SLC2A9, RNA5SP155, ENSG00000289865, RAF1P1, ZNF518B, ENSG00000287154, LINC02498, HS3ST1, NKX3-2, BOD1L1, MIR5091, ENSG00000250634, AC099550.1, FBXL5, FGFBP1, QDPR, LAP3, CCDC149, SLC34A2, SEL1L3,
SMIM20, STIM2, STIM2-AS1, ENSG00000248340, LINC02506, ENSG00000286212, ARAP2, ARAP2-AS1, PGCKA1, KLF3, ENSG00000231160, TLR6, RFC1, UGDH, UGDH-AS1, UBE2K, ENSG00000271278, RNA5SP159, PDS5A, ENSG00000205794, RHOH, LIMCH1, AC108050.1, LOC124900848, GUF1,
COMMD8, LOC107986277, CORIN, TEC, OCIAD1, SPATA18, USP46, USP46-DT, SNORA26, DANCR, LOC107986281, MIR4449, AC104066.4, CHIC2, ENSG00000287534, SRD5A3-AS1, ENSG00000272969, CRACD, MRPL22P1, PAICS, PPAT, SRP72, ENSG00000289393, REST, AC105390.1,
LINC02380, AC013724.1, ENSG00000205682, UBA6, UBA6-DT, LOC100422188, ENSG00000249472, ENSG00000251101, UGT2A2, GRSF1, MOB1B, MOB1B-AS1, DCK, ANKRD17, CXCL6, LOC643014, EPGN, EREG, RCHY1, THAP6, ODAPH, USO1, SDAD1, ART3, SCARB2,
FAM47E, CCDC158, SHROOM3, CCNI, ENSG00000289496, FTLP9, AC092674.1, CXCL13, CNOT6L, FRAS1, BMP2K, BMP2K-DT, PAQR3, ENSG00000249307, KPNA2P1, CFAP299, PRKG2-AS1, PRKG2, HNRNPD, ENSG00000272677, ENOPH1, HNRNPDL, SCD5, COPS4, COQ2

Transcription factor: NFKB1 (nuclear factor kappa B subunit 1)
